Organism: Mus musculus
Source: CellMarker 2.0
Tissue: Caecum
Condition: normal

Marker genes (1):
- Ascl2 (achaete-scute family bHLH transcription factor 2): experiment (PMID 35365634)

Cell type: Stem cell, Caecum
Cell Ontology: CL:0000034
Papers: Defining the early stages of intestinal colonisation by whipworms. Nature communications 2022 (PMID 35365634)
